# male germ-line stem cell asymmetric division

Organism: Macaca mulatta
Source: Gene Ontology annotations
Aspect: biological process
Evidence codes: IEA electronic annotation

The self-renewing division of a germline stem cell in the male gonad, to produce a daughter stem cell and a daughter germ cell, which will divide to form the male gametes.

Genes annotated directly (2):
- STRA8 (stimulated by retinoic acid 8): involved in, IEA
- ING2 (inhibitor of growth family member 2): involved in, IEA

Identifier: GO:0048133
Synonyms: male germ-line stem cell renewal
Parent terms: is a germline stem cell asymmetric division; part of spermatogenesis
